# PD243233

Organism: Homo sapiens
Source: Probes & Drugs

Targets (5):
- PIK3CA (phosphatidylinositol-4,5-bisphosphate 3-kinase catalytic subunit alpha): biochemical pActivity 5.39
- PIK3CB (phosphatidylinositol-4,5-bisphosphate 3-kinase catalytic subunit beta): biochemical pActivity 4.6
- PIK3CD (phosphatidylinositol-4,5-bisphosphate 3-kinase catalytic subunit delta): biochemical pActivity 5.51
- PIK3CG (phosphatidylinositol-4,5-bisphosphate 3-kinase catalytic subunit gamma): biochemical pActivity 5.77
- PRKDC (protein kinase, DNA-activated, catalytic subunit): biochemical pActivity 6.36
